mitochondrial tRNA wobble position uridine thiolation
Drosophila melanogaster, Gene Ontology annotations

The process in which a uridine residue at position 34 in the anticodon of a mitochondrial tRNA is post-transcriptionally thiolated at the C2 position. This process involves transfer of a sulfur from L-cysteine to position C2 by several steps.

Identifier: GO:1990799
Parent terms: is a tRNA wobble position uridine thiolation; is a mitochondrial tRNA wobble uridine modification; is a mitochondrial tRNA thio-modification
Aspect: biological process
Evidence codes: IBA biological aspect of ancestor

Genes annotated directly (1):
- CG3021 (uncharacterized protein): involved in, IBA
